# Renal Oncocytoma

Organism: Homo sapiens
Source: miEAA, HMDD precursor

microRNAs (4):
hsa-mir-183 hsa-mir-498 hsa-mir-31 hsa-mir-205
